motilin receptor binding
Canis lupus familiaris, Gene Ontology annotations

Binding to a motilin receptor.

Identifier: GO:0031788
Parent terms: is a G protein-coupled receptor binding
Aspect: molecular function
Evidence codes: IBA biological aspect of ancestor; IEA electronic annotation

Genes annotated directly (1):
- MLN (motilin): enables, IBA; IEA
